Gene set: MP:0004919 abnormal positive T cell selection
Species: Mus musculus
Database: Enrichr library MGI Mammalian Phenotype 2017
Set type: genes associated with a phenotype

Genes (12):
- Themis (thymocyte selection associated)
- Cd8a (CD8 subunit alpha)
- Zap70 (zeta-chain (TCR) associated protein kinase)
- Ptpn2 (protein tyrosine phosphatase, non-receptor type 2)
- Rasgrp1 (RAS guanyl releasing protein 1)
- Ptprc (protein tyrosine phosphatase receptor type C)
- Tox (thymocyte selection-associated high mobility group box)
- Elk4 (ETS transcription factor ELK4)
- Lcp2 (lymphocyte cytosolic protein 2)
- Cd74 (CD74 antigen (invariant polypeptide of major histocompatibility complex, class II antigen-associated))
- Prkcq (protein kinase C, theta)
- Vav1 (vav guanine nucleotide exchange factor 1)
